# PMC9538974-JCB 202111137 TableS3.xlsx-AD16 EX527 Up Genes GO BP-Unnamed 86

Organism: Homo sapiens
Source: Enrichr library Rummagene signatures
Set type: gene sets mined from supplementary tables of open-access papers
Resource: https://rummagene.com/

Labelled up (20):
ARHGAP35 ATP1B1 ATP2B1 ATP6V1C1 BCL2L1 CLASP1 DOCK2 EPHB4 FLOT2 GDNF INSIG1 LPAR1 MTSS1 RERE SLC27A1 SLC44A2 STARD10 TBCD TRIO VAV3

Study: PMC9538974
